GO term: synaptic transmission, glycinergic
Species: Mus musculus
Database: Gene Ontology annotations
Description: The vesicular release of glycine from a presynapse, across a chemical synapse, the subsequent activation of glycine receptors at the postsynapse of a target cell (neuron, muscle, or secretory cell) and the effects of this activation on the postsynaptic membrane potential and ionic composition of the postsynaptic cytosol. This process encompasses both spontaneous and evoked release of neurotransmitter and all parts of synaptic vesicle exocytosis. Evoked transmission starts with the arrival of an action potential at the presynapse.
Identifier: GO:0060012
Synonyms: glycinergic synaptic transmission
Parent terms: is a chemical synaptic transmission
Child terms with annotated genes: glycine secretion, neurotransmission (1)
Aspect: biological process
Evidence codes: IBA biological aspect of ancestor; IDA direct assay; IEA electronic annotation; IMP mutant phenotype; ISO sequence orthology

Genes annotated directly (4):
- Glra1 (glycine receptor, alpha 1 subunit): acts upstream of or within, IMP PMID:16672662 | involved in, IMP PMID:24801766; ISO
- Glrb (glycine receptor, beta subunit): acts upstream of or within, IMP PMID:12809985; IMP PMID:1338094; IMP PMID:16672662 | involved in, IBA; ISO; IEA
- Gpr39 (G protein-coupled receptor 39): acts upstream of or within, IDA (occurs in interneuron) PMID:38306424; IMP (occurs in interneuron) PMID:38306424
- Slc6a5 (solute carrier family 6 (neurotransmitter transporter, glycine), member 5): involved in, IBA; ISO

Further genes annotated to more specific terms (1):
- Slc6a9 (solute carrier family 6 (neurotransmitter transporter, glycine), member 9)
